Organism: Saccharomyces cerevisiae S288C
Source: Saccharomyces Genome Database phenotype annotations

Genes whose perturbation gives this phenotype (2):
- MAD2 (spindle checkpoint protein MAD2): null, classical genetics, increased growth inhibition and decreased IC50 PMID:24161989
- PDR5 (ATP-binding cassette multidrug transporter PDR5): null, classical genetics, increased growth inhibition and decreased IC50 PMID:24161989

Phenotype: resistance to chemicals: decreased (peloruside A)
Parent terms: is a resistance to chemicals: decreased
